Set: hsa-miR-4641
Species: Homo sapiens
Database: Harmonizome dataset TargetScan Predicted Nonconserved microRNA Targets
Link: http://www.targetscan.org/cgi-bin/targetscan/vert_70/targetscan.cgi?mirg=hsa-miR-4641
Set type: microRNA
Association: target gene-microRNA associations predicted using nonconserved miRNA seed sequences
Measurement: association by computational motif search

Genes (337):
REG3A, TPD52L3, EPM2AIP1, COL19A1, TOP2A, SLC26A4, PI15, YWHAH, HMGCR, NR4A2, PTGER3, WDR90, NDUFAF7, ABCD2, MYO6, MS4A3, POLR3E, LPAR3, CEP164, MPDZ, ENTPD4, FMOD, ORC2, RBFA, HOXD13,
QTRT2, SLC10A2, SMCR8, DCAF7, SSX1, SSX3, SSX2, ZNF544, CREB3L2, SSX5, SSX7, PTPN2, TMEM138, ITIH3, USP3, SSX4B, TMEM242, TMOD2, POLR2H, GTF2E2, TOX4, RAB3D, SSX2B, STX18, IL22RA1,
NT5DC1, SIRT3, GUF1, AMT, SSX4, SCAF11, RSBN1, SIRAL2, PHETA1, KDM4E, ATP1A4, ANKRD10, RPS6KA2, BOD1, IRF2BP2, GDF10, WASHC2A, WASHC2C, CRLS1, SLC6A19, SACK1A, RNF138, CFAP44, CTXN3, ITGA10,
OBSL1, WNT10A, MISP, ARL14EP, PSG1, TSKU, MLH3, SLC13A5, TTLL4, FLG2, ADA, MAP7D2, STMP1, EML1, COQ9, PKNOX2, HAPSTR1, EBP, CIMAP2, DIP2A, LAMA4, IFITM5, ORMDL2, CCL17, SLC31A2,
WDR31, GDAP2, CUEDC2, RGS20, SARS1, SNPH, MED8, SNX32, CD164L2, COLQ, EPN3, SLC37A2, TMEM130, DKK3, SCN5A, TMEM18, NEMP2, ULK3, MR1, CARD10, FAM180A, ZMIZ2, PCNT, TMCC2, NSD1,
COPB2, RPS6KB2, ARSA, FLOT2, PTPRO, ZDHHC20, HS3ST4, DCLRE1A, RAMP3, ZNF765, MAB21L3, USP14, BMP2K, SLC4A1, RDH13, TLX1, TBX1, EEFSEC, VIPAS39, APBB1, SLC2A5, DNAJC18, SCAMP1, DALRD3, ZYG11A,
TFB1M, ATF3, CCDC33, BAHD1, ABTB3, RBM43, ABLIM2, COL26A1, SLC13A3, SLC66A2, TBC1D9B, RUBCN, RAB6B, TCAIM, TMEM212, NUP62, ZDHHC14, FBXL18, RUMY4, NSD3, CBFA2T2, TTL, MTAP, SH3BP5L, NME1,
DOCK5, ABHD6, PEX11G, TDRD6, SCML4, DZIP1, RUMY1, RUMY2, COMMD9, VAT1L, TOGARAM1, LARGE1, CIPC, AMOTL1, A2ML1, DBT, ADPGK, GBP1, PI4KB, NMD3, ZNF662, NF1, PTGR3, HM13, KLRK1,
LDLRAD3, CD44, CCDC91, GCOM1, PSME3IP1, TM7SF3, CYB5R3, MIGA2, RFX4, FGD3, PCDH20, CNGB1, BTBD7, PADI1, CHERP, ERLIN2, KLRC4-KLRK1, TRAPPC9, API5, HDAC9, ST6GAL2, AGPAT4, TMEM260, POLR3D, UBASH3A,
CRHR1, ENTREP1, MBLAC2, XRCC3, STEAP3, HECA, KRABD5, NKX2-5, DTNBP1, MYCBP, HELLS, SLC30A6, EPO, COL9A2, TEX2, CDHR4, ISM2, UPK3B, PLA2G4C, FNDC10, PRDM2, YWHAQ, CTSC, C2orf72, FYRD1,
TMX4, RIMS2, CAMK2D, MEIS2, LHPP, DEF8, NEK9, GRIK2, HACD2, DUSP6, DOCK9, FBXO40, BMP8A, SDK2, C1GALT1, BMERB1, RFFL, IL15RA, INPP5A, EXOC8, IMPG2, RASGRP3, TAB1, HSDL1, TBX4,
ATP6AP2, SNX33, DOLPP1, SMDT1, PUS7L, OGA, DAAM2, TRIM9, MAPK11, FBXO9, WFIKKN2, MCTP2, FBXO32, CPLX3, PPIE, TACR1, ZNF263, ZHX1, MCOLN2, FTO, MVD, PKD2, MRPS18A, AOX1, FAM76B,
CCR5, PATL1, KICS2, UBXN6, ARF1, CFAP65, PDGFD, ATP1A2, DAGLA, CFTR, MYD88, FOSL2, ATAD1, LOC389831, MBOAT1, GATAD2A, DLGAP3, B3GALNT1, C4orf51, TPBG, IL12B, SELPLG, CUL1, PIK3R5, URB2,
IGF1R, ALPK3, MSH2, TMEM117, ESPNL, XXYLT1, BRD8, GRK2, GTF3C4, HMGXB4, CTNND2, RIOX1
